Organism: Homo sapiens
Source: ChEA3 tissue library, fibroblast
Content: genes co-expressed with the factor in samples of this tissue

Co-expressed genes (300):
AC007679.4, SULT1C3, RP13-228J13.6, CBX3P4, RAB9AP4, GCSHP4, ZKSCAN7P1, AL022397.1, ZNF345, RP11-216P16.6, AC008072.1, CMB9-14B22.1, RAP2B, CIROZ, CFAP91, TLK1, GTF2IP9, GCSAML, ERO1A, TTC39C, HMGB3P23, UBBP5, AC005488.11, KANSL1, PIP5K1P2,
RP11-453N18.1, BANF2, TAS2R50, AC156455.2, GPX1P2, BICC1, PPP1CB, PTEN, TBL1XR1, RP11-195C7.3, RP11-69I13.1, NYAP2, SSX9P, AP002962.1, RPL7P20, RP11-544A12.5, FABP2, MARCKS, AEBP2, TSPYL1, ARHGAP15, FNIP1, HTRA4, GHSR, CHP1,
IYD, RGSL1, RBMS3, RP11-730A19.7, EEF1A1P8, RP11-261C10.7, SUPT20HL1, BNC2, ZDHHC15, FBXL20, C4BPB, ATP1B4, TEX35, PIWIL3, RUNX1T1, CSNK1A1, RASSF6, EEF1GP5, AC006116.13, NLRP12, SLIRP-OT1, CFAP69, RPS4XP18, GTF2E1, CTTN,
CYCSP5, SERPINA10, RP11-444B24.2, AKR1B15, HNRNPA1P9, DPYSL2, RP11-57A24.2, TRA2A, COL28A1, RP11-190A12.7, DHRS9, RP11-536C10.3, C9orf57, RP11-344N17.15, HTN1, EYS, RNASE2, XRRA1, RP11-344N17.3, RNASE3, AC010980.2, PDE6A, ARRDC3, HYDIN, ANKLE1,
TRAPPC3L, CARNMT1, UBR2, OR13C6P, TCEAL1, CEACAM22P, GABRG3, SGSM1, TAF1A, MYCBPAP, GOLGA2P5, TMPRSS2, ZNF169, FAM25C, RP11-646I6.3, ZNF529, ATP5PBP7, BNIP3P15, ZNF860, SAT1, DMBT1L1, MIPEPP1, THUMPD1, SLC30A4, CYP46A1,
ABHD17AP9, SFTPB, DGKB, PRRG4, ARL6IP1P2, GAPDHP76, SLX4IP, RP11-390G14.1, PCDHGA8, GGT4P, RPL9P16, PRXL2C, FAM186A, FAM197Y2, ZNF250, STRN3, SFT2D3, RP11-561N12.1, CARD14, NUDT19, PRSS40A, FAM163A, WIZP1, RP1-232L24.2, CARD8,
TXLNA, N4BP2L2, LCLAT1, FAM171B, MCOLN3, RAB33B, CAPZA1, RP11-12A20.10, TPRKBP1, CD163, AXL, VIL1, RP11-111F16.2, RP11-307A17.2, SLC36A2, NR1I3, GGT6, TECRL, ASPA, SLC22A11, ZNF184, AC013444.1, RP4-682E18.1, FUT6, TOR1AIP2,
RPL23AP48, MIER1, PACRGL, AC067945.3, NUP37, SAR1A, RP11-203I2.2, KLHL33, ZDHHC8BP, HRH4, C2orf81, RP11-591L14.2, SPATA7, RP11-331F4.4, SEC22B, CFAP107, PTPN7, BCO1, ST18, CTD-2375G15.1, RPL9P5, SCGB1D4, WDR41, RP11-356O24.1, RP11-439L8.2,
GKN1, DOCK5, ATP1A4, RAB3D, CLMN, CHST6, ZNF300P1, SLC14A2, RP11-174O3.1, RPEP1, RP11-33I11.3, CR1, HMGB1P16, RP5-1000K24.2, NR5A1, CTD-2501B8.1, RP11-153M7.3, TCF23, KCNJ14, RP11-57G10.1, CLEC7A, ZP3, CTD-3193K9.1, TLR7, NKPD1,
RP11-583F2.1, RP11-356M20.1, XAGE5, RP11-345P4.6, ISLR2, RP11-114F3.2, SIDT1, OR2S1P, RP11-74M13.4, CRIPTO3, GPR146, RP11-574M7.1, NAPSA, RP11-613H2.2, ATP10B, EEF1A1P29, GOLGA8VP, RWDD2B, SLC35G3, PIP4K2A, WNT9B, RP11-5A11.1, RPL7P6, RPL21P50, PPP3CA,
DNAJC3, C6orf62, RP11-320P11.1, SLC15A2, HYAL4, ZNF286A, RNF125, SH2D6, WHAMMP3, ARL11, TRIM58, RP11-362F19.2, RP3-354N19.3, RP11-97O12.3, RP1-232L24.4, RP11-18M17.1, TCF7L2, HNRNPCP10, SLC16A4, RPL23AP93, MEFV, RP5-891H21.5, GPR12, ST13P21, INSR,
SACK1F, SRSF6, FAM9B, FOS, SLC41A2, CSNK2A2, CTSE, SLC26A8, BECN1, ELMO1, TMEM169, RPS11P5, LSM12, DET1, TMEM239, DIPK2A, RPL7P10, SPATA6L, EYA3, CHP2, EIF2S3, RPL7P61, AC005077.8, CTD-2210A23.1, INSL6

Transcription factor: RORC (RAR related orphan receptor C)
